# aspartate metabolic process

Organism: Homo sapiens
Source: Harmonizome dataset GO Biological Process Annotations 2015
Set type: biological process

The chemical reactions and pathways involving aspartate, the anion derived from aspartic acid, 2-aminobutanedioic acid. (Gene Ontology, GO_0006531)

Genes (7):
DDO, ASPA, ASS1, GOT1, ADSS2, ADSS1, GOT2

Link: http://amigo.geneontology.org/amigo/term/GO:0006531
